# Metabolic Syndrome

Organism: Rattus norvegicus
Source: Rat Genome Database disease ontology annotations
Evidence codes: IAGP association of genotype and phenotype; IDA direct assay; IEP expression pattern; IMP mutant phenotype; ISO sequence orthology

A cluster of metabolic risk factors for CARDIOVASCULAR DISEASES and TYPE 2 DIABETES MELLITUS. The major components of metabolic syndrome X include excess ABDOMINAL FAT; atherogenic DYSLIPIDEMIA; HYPERTENSION; HYPERGLYCEMIA; INSULIN RESISTANCE; a proinflammatory state; and a prothrombotic (THROMBOSIS) state. (from AHA/NHLBI/ADA Conference Proceedings, Circulation 2004; 109:551-556)

Genes annotated directly (158):
- Abca1: susceptibility, ISO PMID:17287470
- Acaca: ISO PMID:29684438 | ameliorates, IEP PMID:27821167
- Acacb: ISO PMID:29684438
- Acadvl: treatment, IDA PMID:25191539
- Acat2: susceptibility, ISO PMID:14557872
- Adipoq: ISO from CTD PMID:16793964; ISO PMID:17893004; ISO PMID:19690575; 2 more
- Adrb2 (adrenoceptor beta 2): ISO from GAD PMID:15118671 | susceptibility, ISO PMID:14557466
- Agt: IEP PMID:17260464
- Agtr1a (angiotensin II receptor, type 1a): susceptibility, ISO PMID:17211857
- Akp3: ISO PMID:23569246
- Aldoa: IEP PMID:21890532
- Alpl: susceptibility, ISO PMID:16249437
- Apoa1 (apolipoprotein A1): ISO PMID:17217166; ISO PMID:21410987
- Apoa2: ISO PMID:19817643
- Apoa5: susceptibility, ISO PMID:18789138
- Apob: ISO PMID:16828905
- Apoc3: ISO PMID:16298371 | susceptibility, ISO PMID:17416293
- Apom: ISO PMID:19539616
- Atm: ISO PMID:17084711
- Atp12a: IEP PMID:23320804
- Bche: ISO PMID:15907830
- Bdnf: ISO PMID:11935372
- Bglap: ISO PMID:21760737
- C3: ISO PMID:16488421
- Capn10: ISO PMID:16546286
- Cck: ISO PMID:17443025
- Ccl2: ISO from CTD PMID:16188961
- Ccl5: IEP PMID:19905967
- Cd163: susceptibility, ISO PMID:31027316
- Cd36: IAGP PMID:9916795; ISO PMID:18305138
- Cd40lg: ISO PMID:16423632; ISO PMID:20006362
- Cela2a: ISO from CTD PMID:31358993
- Cfb: ameliorates, IMP PMID:28739975
- Cfb<em1Tja>: ameliorates, IMP PMID:28739975
- Chek2 (checkpoint kinase 2): IEP PMID:25129990
- Ciita (class II, major histocompatibility complex, transactivator): ISO PMID:17183695
- Crp: ISO from CTD PMID:16644639; ISO PMID:21357282
- Cst3: ISO PMID:19887833
- Cyba: IEP PMID:16741160
- Cyp11b2 (cytochrome P450, family 11, subfamily b, polypeptide 2): susceptibility, ISO PMID:17261471
- Cyp11b3: susceptibility, ISO PMID:17261471
- Cyp7a1: ameliorates, ISO PMID:31353547
- Ddr1: ISO PMID:32360427
- Dgat1: treatment, ISO PMID:21990351
- Dio2: ISO PMID:18198294
- Ephx2: IMP PMID:22007192
- F3: ISO PMID:12417540
- Fabp2: ISO PMID:16919542
- Fabp4: ISO PMID:16919044
- Fadd: IEP PMID:23657904
- Fas: IEP PMID:11934685
- Fasn: ISO PMID:29684438 | ameliorates, IEP PMID:27821167; ISO PMID:31353547
- Fgf19: ISO from CTD PMID:28673684
- Fgf21: treatment, ISO PMID:25306889
- Fto: ISO PMID:21796137; ISO PMID:32061761
- G6pc1 (glucose-6-phosphatase catalytic subunit 1): ameliorates, IEP PMID:27821167
- G6pd: IEP PMID:19374165 | treatment, IEP PMID:24868532
- Gcg: ameliorates, ISO PMID:31353547
- Gch1: treatment, IDA PMID:34200262
- Gck: ameliorates, ISO PMID:31353547
- Gckr: ISO PMID:19861489
- Ggt1: ISO PMID:24847614 | susceptibility, ISO PMID:17095717
- Ghrl: ISO PMID:16204371; ISO PMID:18552255; ISO PMID:18996292
- Gpr17: ISO from CTD PMID:34144038
- Gpx3: ISO PMID:24819036
- Gsn: severity, ISO PMID:29684438
- Gstm1: ISO PMID:29452132
- Hbb-b1: ISO PMID:33073963
- Hdac3: IEP PMID:21763752
- Hgf: ISO PMID:15713721
- Hmga1: ISO from CTD PMID:23512162
- Hmgcr: IMP PMID:19461650 | ameliorates, IEP PMID:27821167; ISO PMID:31353547
- Hmox1: treatment, IEP PMID:22193921
- Hnf4a: ISO PMID:16804065
- Hp (haptoglobin): ISO PMID:17007284 | treatment, IDA PMID:20508159
- Hsd11b1: IEP PMID:14697232 | disease progression, ISO PMID:23007990 | susceptibility, ISO PMID:21622477; ISO PMID:23869418; ISO PMID:28750217
- Htr2c (5-hydroxytryptamine receptor 2C): ISO from CTD PMID:17632216
- Icam1 (intercellular adhesion molecule 1): ISO PMID:19394054
- Idh2: susceptibility, ISO PMID:31064654
- Igf2 (insulin-like growth factor 2): IAGP PMID:18418699
- Igfbp2: ISO PMID:16915540
- Il18: IEP PMID:19717152; ISO from CTD PMID:16644639 | treatment, IEP PMID:24456735
- Il6: ISO from CTD PMID:16644639
- Il6r: susceptibility, ISO PMID:16817825
- Inppl1: ISO from CTD PMID:15220217; ISO PMID:15220217
- Ins2: ISO from CTD PMID:11274935
- Insr: ameliorates, ISO PMID:31353547
- Irs1: IEP PMID:10842668 | ameliorates, ISO PMID:31353547
- Irs2: ameliorates, ISO PMID:31353547
- Itgav: ISO PMID:16784924
- Kl: IEP PMID:11027545; ISO PMID:11027545
- Lbp: ISO from CTD PMID:23349936
- Ldlr: ameliorates, ISO PMID:31353547
- Lep: IEP PMID:25380250; ISO from CTD PMID:16793964; ISO PMID:19462476
- Lepr: IAGP PMID:10901178; IAGP PMID:28746409; IAGP PMID:32710530
- Lipe: ISO PMID:29684438
- Lipg: ISO PMID:16354105
- Lmna: ISO PMID:15205219
- Lrp6: ISO PMID:17332414
- Lrpap1: susceptibility, ISO PMID:14557872
- Lta4h: ISO PMID:29067980
- Map2k2: ISO PMID:26956845
- Mir122: ISO PMID:27899485
- Mlxipl: ameliorates, IEP PMID:27821167
- Mtmr9: ISO PMID:21796137
- Mttp: ISO from ClinVar PMID:25741868
- Nampt: IAGP PMID:15922301; ISO PMID:17556870
- Neil1: ISO from CTD PMID:16446448
- Ngf: ISO PMID:11935372
- Nnmt: IEP PMID:25719492
- Nos3: IMP PMID:29127233; ISO from CTD PMID:12947532; ISO from ClinVar PMID:28361419 | treatment, IDA PMID:28967023
- Nox1: ISO PMID:16380495
- Nr1h3: ameliorates, IEP PMID:27821167
- Nr1i2: ISO from CTD PMID:20869355
- Nr1i3: ISO from CTD PMID:20869355
- Pck1: ameliorates, IEP PMID:27821167
- Pcsk9: ameliorates, ISO PMID:31353547
- Pde9a: treatment, ISO PMID:34618683
- Pla2g4a: IEP PMID:21172452
- Pla2g6: IEP PMID:21172452
- Pla2g7: IEP PMID:21172452
- Plat: ISO PMID:18249307
- Pon1 (paraoxonase 1): ISO PMID:14602783; ISO from CTD PMID:21573798
- Ppara: IEP PMID:11934685 | ameliorates, ISO PMID:31353547
- Pparg (peroxisome proliferator-activated receptor gamma): IDA PMID:16183630; ISO PMID:16186413 | ameliorates, ISO PMID:31353547
- Ppargc1a: IEP PMID:20383225
- Prkaa2: ameliorates, ISO PMID:31353547
- Prl: ISO PMID:16303834
- Ptgs2: IEP PMID:17883899
- Rbp4: ISO PMID:19339013 | disease progression, ISO PMID:19003725
- Reg1a: treatment, IDA PMID:21685239
- Retn: ISO PMID:17598818; ISO from CTD PMID:18328350
- Scd: ameliorates, IEP PMID:27821167; ISO PMID:31353547
- Scg3: ISO PMID:21796137
- Selp: ISO PMID:19061719
- Serpina12: treatment, ISO PMID:16030142
- Serpine1: treatment, IDA PMID:26084260
- Shbg: ISO from CTD PMID:16968811; ISO PMID:17884445
- Sim1 (SIM bHLH transcription factor 1): ISO from ClinVar
- Sirt1: IEP PMID:25356430; ISO from CTD PMID:20068143 | treatment, IDA PMID:21514307
- Slc27a1: susceptibility, ISO PMID:16611988
- Slc2a1: ameliorates, ISO PMID:31353547
- Slc2a4: ameliorates, ISO PMID:31353547
- Soat2: susceptibility, ISO PMID:14557872
- Sod2: treatment, ISO PMID:28875871
- Srebf1: IEP PMID:11934685 | ameliorates, ISO PMID:31353547 | disease progression, ISO PMID:29173234
- Tf: susceptibility, ISO PMID:17416791
- Tgfb1: IEP PMID:18692559
- Thbd: ISO PMID:16567841
- Tlr2: ameliorates, IEP PMID:32151955
- Tnf: treatment, IEP PMID:24441717
- Tnfrsf1a: ISO PMID:17200772
- Trib3 (tribbles pseudokinase 3): ISO from CTD PMID:18497449
- Ucp2: IEP PMID:11934685
- Ucp3: treatment, IEP PMID:11934685
- Vcam1: IEP PMID:18718174
- Vegfa: ISO PMID:22206010
- Vwf: ISO PMID:16764036

Shown not to apply (1):
- Pparg : no association, ISO PMID:18959602

Further genes annotated to more specific terms (12):
- Slc2a9 (solute carrier family 2 member 9)
- Atp2a2 (ATPase sarcoplasmic/endoplasmic reticulum Ca2+ transporting 2)
- Dyrk1b (dual specificity tyrosine phosphorylation regulated kinase 1B)
- Ctf1 (cardiotrophin 1)
- Bcl2 (BCL2, apoptosis regulator)
- Sirt3 (sirtuin 3)
- Lpl (lipoprotein lipase)
- Bax (BCL2 associated X, apoptosis regulator)
- Acsm3 (acyl-CoA synthetase medium-chain family member 3)
- Prkci (protein kinase C, iota)
- Tp53inp1 (tumor protein p53 inducible nuclear protein 1)
- Gucy2c (guanylate cyclase 2C)

Identifier: DOID:9006646
Synonyms: Cardiovascular Syndromes, Metabolic; dysmetabolic syndrome X; Insulin Resistance Syndrome X; Metabolic Cardiovascular Syndrome; Metabolic Syndrome X; Reaven syndrome X
Parent terms: is a disease of metabolism; is a syndrome; is a Insulin Resistance
Child terms with annotated genes: abdominal obesity-metabolic syndrome (22)
